# chondrodysplasia Blomstrand type

Organism: Caenorhabditis elegans
Source: Alliance of Genome Resources disease annotations
Evidence codes: IEA electronic annotation

An osteochondrodysplasia that is characterized by rapid endochondral bone maturation, short limbs, dwarfism and prenatal lethality, has material basis in autosomal recessive inheritance of mutation in the PTH1R gene.

Associated genes (1):
- pdfr-1 (Calcitonin receptor-like protein 1): implicated via orthology, IEA based on PTH1R (Hsa)

Identifier: DOID:0060387
Synonyms: Blomstrand lethal chondrodysplasia; Blomstrand lethal osteochondrodysplasia; Blomstrand osteochondrodysplasia; Blomstrand syndrome; BOCD; lethal congenital dwarfism with accelerated skeletal maturation
Parent terms: is a hereditary multiple exostoses; is a osteochondrodysplasia
